Organism: Homo sapiens
Source: TFLink, small- and large-scale evidence (part 2 of 2)

Targets, continued:
H2AZ2, ZBTB1, SP4, MAD1L1, TREX2, MARK4, OTUD5, ADAT2, GDI2, SRSF3, PLCD3, MCF2L2, COQ4, AKAP8, COQ10A, DCAF11, RPL13, TRIM39, PGM2L1, RHOT2, H2AC20, SRF, NEMP1, NCK1, NME2,
GALNT2, TOP2B, LSM4, FSCN1, MYH7B, SPATA24, NCKAP5L, ITK, GAA, SP3, WEE1, NR2C2, PAXIP1, GGPS1, EZH2, NUDT21, ALDOA, RBM28, PHB2, ESPL1, NDC1, RPS6KA2, LGMN, DUSP2, AP1G1,
ZNF561, DIP2B, PHRF1, HMGN3, PPP4R2, STK10, MPHOSPH9, CAB39L, NUDT18, INSL6, EIF2AK3, TRIM32, ORMDL2, VIRMA, TIMM9, NSFL1C, SC5D, CCNJ, ACP2, HMGCS1, PLEKHH2, PLCG2, TBC1D10A, MIR9-1HG, PLCXD2,
HNRNPH2, HYCC2, GID4, SLC25A42, HMGN5, JMJD6, CLTA, ZNF789, FAM81A, FLAD1, RANGAP1, UGGT1, FKBP9, ACADVL, ANLN, DNM1, ABHD13, ZNF250, AGPAT1, PDP2, SACK1D, NARF, PET100, FKBP15, EHBP1,
ZBTB11, AK9, CHKA, REV3L, MZF1, METTL23, ATXN7L3, LIAS, CADM2, TFDP2, JSRP1, HNRNPUL2-BSCL2, REXO4, ENGASE, HAGH, PARK7, NLRC5, DELE1, FAM76B, RAB8A, AURKA, PI4K2A, CCDC51, TMEM45A, UBE2D4,
NEURL2, MTFP1, DNAI3, C20orf144, RIGI, KCNQ2, ZNF316, EDN3, ALKBH3, ATF7IP, TMEM108, TRPT1, SCAF8, CNOT3, FERMT3, MPRIP, OSBPL3, TRAPPC4, SP100, SYNRG, HEXD, DBF4, STX16, PPFIA1, SREK1,
NCAPD3, AMMECR1, SLC2A8, IFT140, ACOT8, LRRC40, TBCB, BICD2, IMMP1L, TPCN1, COPS7B, TCP1, TMEM14B, IL15, C21orf91, ACAT1, PBX3, PAFAH1B2, ZNF799, PJA2, TEX2, LSM6, JADE2, ADIPOR2, PLIN3,
RBBP4, BCL2L1, VPS9D1, NR3C2, FAM120AOS, PAAT, HIBADH, XRCC4, UBE4B, ZMYM5, DNAJC3, LZTFL1, TMEM9, IFNA1, FAM228B, E2F4, RPLP1, INSIG1, HMGN2, UTP11, OGFOD3, MYCL, KCTD10, ZNF416, FBH1,
HNRNPA3, ZNF736, E2F8, C2CD5, ATP5F1D, RGMB, ADARB1, GYS1, NID2, ZNF214, CDK2AP2, DTYMK, MIGA2, PPM1B, CCNA2, TLR4, TARS2, FKBPL, AP1AR, ZNF556, DCAF15, MYO9B, RSU1, MRPL39, SDC2,
YPEL1, TTLL5, CTDSP1, SRRM2, ZSCAN12, ATP13A3, BPIFB2, TUSC2, MAT2A, IDH2, CIITA, RAB7A, H1-5, KPNB1, ETFB, TPX2, FHIT, FNDC10, RAPGEF2, CSRNP3, DNAAF8, SDR39U1, SMG7, NR2F1, ALDH3A2,
PTMA, GTPBP1, NPW, MSANTD4, KCNN3, INTS12, RPL26, CAMK2B, NCDN, EIF2B2, RHNO1, POLE, DUSP7, GLS2, CLIC1, TRBV12-4, DNAJC4, GPR85, TIPIN, MTA2, GOT1, ZKSCAN5, RELT, FTH1, TMUB2,
CACNA1S, RGL1, RIMOC1, TSPAN31, BTN2A2, SMCHD1, SH3GLB1, ERBB2, HLA-C, C19orf53, HNRNPA0, HSD17B12, INPP5E, OXTR, JMJD4, WNT7A, NCBP3, AKT2, TRIM33, XXYLT1, ZIC2, RSPRY1, SPAG5, ATP6V1E2, GAPVD1,
MTF1, RNF32, ZNF397, DCTN5, IL6ST, DYNLRB1, NIBAN2, LRRC74B, SLC25A35, CIRBP, MVK, H2AC12, ZBTB34, CFAP36, VRK3, KBTBD3, CTIF, PHF14, CALU, ABCA10, PHC3, VCP, FH, TGFBRAP1, EFNB2,
ZNF597, SLC20A2, PRR14, C19orf38, FANCM, MAP2K7, GOLGB1, MIA3, DRC10, GNAI2, MYO6, METTL9, ZCCHC14, ZNF267, ATXN3, MBNL1, VPS37D, PAIP2B, MPST, DEDD2, ZNF213, AGO3, SCO2, MRPS10, NAT9,
SCLY, MTMR12, ZNF100, TMEM126A, B2M, APOA2, IFFO1, LMNTD2, INO80B-WBP1, SLC25A40, PPP1R3E, PTRH1, CANT1, SDC1, HSPA5, LSM5, H2BC13, AKTIP, CCNG2, CIC, ALKBH5, MED11, NFATC4, TSEN15, RNF216,
ABL1, LMNB1, THAP5, IMP4, CRELD2, EEF1E1-BLOC1S5, ENKD1, ABCB9, UFD1, MXD1, PATL2, ATPAF2, OR6K2, AMD1, HLA-A, PC, GRK6, CNN3, NBPF1, CDK13, CD99, ABHD2, TTC7A, NRDC, REXO5,
RELN, RUSC1, TMEFF2, YBX1, TIPE1, GTPBP6, NKAIN1, SNX18, SDF2L1, FKBP11, KLF13, DNAJB1, MYL6B, GSK3B, EIF3G, AMIGO3, MAN2A1, RRP15, ISLR2, DVL2, NR6A1, RER1, MON1B, H2BC14, SIVA1,
VARS1, SPHK2, KHDC4, KDM6B, DRC9, EHD4, ALG11, TDG, SBSPON, AP4M1, KPNA4, ADSS1, ZCWPW1, COA8, NUDCD2, ANO10, NKAP, ZNF254, VWA5A, SAMTOR, IRF2, KIF11, FRMD8, FRG1, SLC25A19,
AKAP8L, MAP3K12, TBC1D1, SRSF6, FLYWCH1, PLEKHG2, CDON, INCENP, LIPA, NCAPD2, ZNF670-ZNF695, MPND, ANKRD12, STAP2, MR1, RIPK1, ASPM, TMEM222, ARHGAP19, RFT1, EWSR1, DCTN3, RPL36, GRIK4, H1-8,
FMNL3, ICA1, EPOR, KIF20B, HOXC4, BACH2, DNAJC13, HNRNPUL2, RND1, SLC25A6, COLGALT1, PTH2R, FOXA1, DSCAM, UBE2W, ADAP2, CCDC191, HEXIM2, SRGAP2, ESYT1, GDPD5, HNRNPA1, UMPS, H2BC11, FNBP4,
GBF1, GOLGA2, SRGAP2C, MDH1, RPS18, LARS1, KIAA0586, CEP290, PPIA, ZBTB3, EPCIP, GADD45A, ATP2A1, COX14, SZT2, STOML2, LYST, PIGL, POLR1H, PIN1, GDF7, NUP88, POM121C, PNRC2, TGFBR1,
TXLNA, ALG12, LRRC41, SLC35E3, NKX6-3, ELAC2, MTRFR, ADAT3, NT5C2, ANKRD40, ZNF672, SPATC1L, FAIM2, GPR137, GORAB, RPS19BP1, LIMS1, CLCN6, ARMC9, LIN37, GGCT, CITED2, BCAR1, HDGF, NEU1,
ENDOG, PSEN2, KATNIP, C6orf62, AGFG2, MRPS33, ZWINT, TOB2, TMX2, KRTAP21-2, ACTR1B, PNPO, STXBP3, XPO1, NKAIN4, MCM6, TTC6, CELF4, TIAM1, TMEM120A, WDTC1, EDF1, KIF18B, NACC1, RPL19,
SECTM1, MROH8, XRRA1, CTNND1, APOA1, BAX, QPCTL, HIGD1A, B9D1, QTGAL, SNRPD3, SLFNL1, STX18, RBM27, VPS52, ZNF500, CEP152, SNAP47, INPP4B, SUN2, ATOSA, THAP8, LRRC14, DUSP19, ST8SIA4,
ZNF587B, STIL, TSPYL2, EEF1E1, NETO2, WAS, NIPAL3, UCP2, FKBP8, ETF1, MARCHF3, NONO, PGK1, ZNF691, EEFSEC, PUSL1, PMF1, NUFIP2, EIF4G2, FAM222B, CENPK, SPTAN1, FZD1, HSPA8, CDK5R2,
TRAM1, CDCA8, AGPAT5, HES6, GALNT4, EFCAB14, CKAP2L, CERS6, SLC31A1, CBX5, TMEM94, CCND3, CACNA2D3, G3BP1, SMARCD3, RNF26, RACK1, MZT1, RUVBL2, EIF3B, CHAF1A, ANKS3, RPL22, GFER, SETD5,
TSR2, PPP1R1B, P2RY6, YJU2, NDUFB3, ADRA2A, PTPN9, RAB39A, NHLRC3, LTN1, CHCT1, PSMA3, ZNF337, HERC5, RNF157, CDK5RAP1, UBE2I, GPC2, ATL3, CCNG1, VMP1, KRT5, AMER1, SUMO2, CAVIN3,
RBM15, RCC2, FDFT1, BLVRB, HAGHL, DDX60, HIRA, ANKRD34A, AURKAIP1, GSN, CCDC186, SPAG8, RCL1, TTLL11, RIMKLA, ANAPC15, ZNF404, MGAT1, KIFBP, EFCAB11, ELOVL1, STX11, NADK, MMAB, TMEM68,
ZNF628, PYCR1, IGF2BP3, JPT1, NCOA1, H2BC15, BBX, ANKHD1, TIGD5, DNAJC2, FPGS, EEIG1, ZNF441, MRM2, DDIAS, ZNF419, CCNF, PARPBP, MOSPD3, ZBTB45, GUCY1B1, KDM4A, BABAM1, SLAMF9, BTBD10,
GDE1, TLE3, ECSIT, C11orf98, SMYD4, IFIT1, SRM, FSTL3, ARID2, NECTIN1, ZNF324B, INAFM1, AIMP2, CPD, WDR6, E2F6, GAS2L3, CCDC97, CYP11A1, DCUN1D4, NFATC2IP, ZNF442, AAR2, ZNF689, ILF3,
RBM39, CCDC88B, RYR3, SHOC2, LRRC20, RPS5, CHKB, ESS2, PLEKHA8, BLMH, NBR1, ZNF648, DEF8, CIT, ALKBH6, MEF2B, MRPS18A, TPST1, INTS6, AKR1E2, VPS29, PLCL1, CHCHD7, CXCL10, RNF6,
PDF, GPCPD1, APPL1, EMC4, HUWE1, BUB1, FOXP4, NIF3L1, RPL18A, ANP32B, TBC1D10B, ARRDC1, GPX1, CD74, PSMD4, IPO4, YEATS2, CHKB-CPT1B, GOLT1B, TESK1, MCM3, DHX57, BZW1, CDC45, ZNF85,
NDUFAF2, SLC36A1, PSPC1, ZNF862, PTK2B, WIF1, IGSF9B, MNAT1, ZDHHC24, SPC25, JUNB, NR1D1, ZNF581, PGAP2, USP5, CRK, CTPS1, HNRNPC, RAB35, RFX1, MTARC1, BORCS5, PSPH, FAM89B, MCEE,
SPNS1, GTF2A1, BCDIN3D, PEAK1, HGS, SELENOO, DNAJB11, PDXP, RAG1, PRDX5, PIANP, POU3F1, RPLP0, PMS2, GPBP1L1, OAT, STAT2, TMEM170B, ECE1, RPL35A, NRL, DDX1, RNASEH2A, CFAP54, CDK1,
MRPS27, MITD1, DNAJC14, GATD1, TBCCD1, CARS2, COMMD9, EFHD2, POLR3A, HSPA13, OXNAD1, LMTK2, ZNF687, BBC3, PRDM4, GLRX5, CCNL2, ZNF724, TBC1D30, ZNF17, LIX1L, RNF151, ZNF638, OSBP, SWSAP1,
CAGE1, SSR4, ERI3, PPP2R1A, DDX56, CENPI, SLC38A10, ETFDH, COQ8B, FICD, ZNF516, LRRC59, ZNF34, CDC6, KATNB1, CRIM1, ARMH4, FAM227B, LMO4, MRPL28, PKMYT1, ZNF174, SRP14, NT5M, HSCB,
PIM3, RPUSD1, TICRR, ABCC10, GNS, EPHA2, CUX1, PPP1CB, GNAZ, TTYH2, MTCH1, SMARCA2, WDR5B, ST3GAL3, NUF2, SEL1L, DHX33, MYO1D, MAP4, NANOS1, STT3A, ARHGAP26, RUBCN, TMEM131, ZSCAN5A,
FOXJ2, HSPA1L, ENTPD8, STARD4, LSG1, RUFY1, ZNF91, LRRC8C, COPS4, RCCD1, ONECUT2, KCNQ1, CCSER1, ZNF486, LTBP3, PEX3, SLX4IP, CTH, AGPAT2, ENO1, H2AC25, MRPL46, CS, TMEM51, YPEL5,
DLX1, CCT7, SELENOI, HSF4, ZNF277, WAPL, CPSF1, CCDC77, MAP3K14, ATP5MK, AVPR2, DDX39A, TSPAN4, SLC8A1, HELB, NCKAP1L, ZNF292, POLR3E, UBE2Q2, MIS12, FRAT1, PPARA, BBS12, FOXO1, SLC25A28,
LETMD1, DHX8, BUD23, SELENOH, LAMP1, TRIP12, IFI27L1, KLRC4-KLRK1, FBXO5, PRPF40B, TOMM20, ETV1, SLC1A1, AKR1D1, NXPE3, MRPS34, PGAP4, FKBP2, RAN, PSTK, FAM217B, CYB5A, SERINC4, PRRC2A, ANAPC11,
SEC61G, PRSS36, SPTLC2, RAB29, RASGRP2, PTRH2, VAMP7, SFXN5, SGTA, H1-2, ESR2, IGHMBP2, MEAK7, SLC33A1, CFAP46, NUDT14, TSPAN9, PREX1, ZNF595, SDF4, TREX1, RBM23, SLC35A1, DEUP1, PEX1,
MTRR, P4HB, LSM14B, PDIA6, TATDN3, CRELD1, ARFGEF2, VAMP2, ZDHHC16, DOCK4, MICOS13, NDUFAF8, CDC25A, CDKN2D, AFG2B, IMP3, EIF2B5, SLC2A12, NXT2, SESN2, PMAIP1, H2AC6, NDUFA2, RHEBL1, B3GNT4,
PKP4, ZBTB35, EEF1AKMT4, SHC1, WDR17, TLX3, KPNA2, UBE2F-SCLY, H2AC14, TMEM53, TSNARE1, DDA1, EEF1D, LLGL1, CTDSPL, PPP1R15B, SOCS5, ARRB2, TEC, PRRC2B, DHX58, SMAP1, SPCS3, DNM2, NOL12,
SERTAD2, LNX2, ADAM9, APTX, CADM1, DEPDC1B, RSBN1L, CANX, C19orf44, FLII, USP39, RRP9, TIMM44, DENND6B, CCNI, LPCAT3, TMPPE, RHPN1, TOMM40, TSLIG1, EDEM1, TMEM218, NOSIP, ALYREF, MAMSTR,
OGA, BZW2, CLTC, PRR13, DDOST, VPS37C, KLHDC10, C1orf21, PROSER1, PTPRA, THRAP3, UBR5, TMED1, ELMO1, GALNT10, RBM14, PSMC2, ACAP2, GANAB, MVB12A, ANP32A, LRRK1, NRF1, LMAN2L, MAPK10,
GUK1, MORC2, DNAJC11, YWHAQ, TXNRD1, CDC25C, MPC1, NPLOC4, LBR, DLG4, WRAP73, ABCA7, ZNF654, RBM48, GRIN2B, DIP2A, LAS1L, DNAJC27, SYT8, SUOX, URB2, BBS10, ATG2A, PCYOX1L, AP1S2,
SRPRA, MEIS1, CHRM1, TXLNG, HMG20B, WDR53, FBXO36, SLC30A9, IL2RB, PLCB1, PTP4A2, ZNF230, PABPN1, TRMT112, TAFAZZIN, PDCL, KLHL17, GLI4, MCCC1, MRPS18C, BMP6, MXD4, ODR4, CUTA, MIB1,
CCNB1IP1, H2BC18, SUFU, RMI2, SMIM7, MNX1, PRKCB, ACACB, MTERF4, GUCD1, ZBTB12, SPRING, ACSL3, THADA, ORAI3, TDRKH, NFKBIB, DPF1, KANSL2, CRAMP1, FUS, SCARB1, NR3C1, KDM5B, ITGA2B,
GGNBP2, SLC25A37, LRIF1, PPIL3, WDR24, TMEM170A, POLD2, H3-3A, GAK, FKBP10, HJURP, STX16-NPEPL1, TMEM97, FGGY, TM9SF3, ZMYND8, EPS8L2, H1-4, MOCS3, NECAB3, MPZL1, TCTA, GINS4, WDR83, MRPL1,
GLUL, MRPS15, DPY19L3, RPL17, KCTD2, BBIP1, COPS3, SLC27A5, SNAPC4, KRT17, SEC31A, CDV3, MPHOSPH10, BLM, MRPL30, PSMB8, EIF1AD, FOXK2, TMEM260, CALR, ARFGAP1, ELAVL2, CDNF, FTL, TRAPPC6A,
ZSWIM3, SPTA1, OLFML3, TMEM217, AFF4, TAP2, DGKD, SPG7, NR1H2, CIRSR, NDUFS3, MKNK2, MEPCE, JMJD1C, ZNF101, HLX, CSNK1G3, POC1B, CIDEB, ACTR1A, DMAP1, PRICKLE3, SOD2, P4HA3, OSBPL9,
CCNE2, FAM168B, OXR1, GMPPB, RSAD1, METTL15, MICAL3, HAUS8, SYT1, ZFAND3, ALG10, UQCC6, LOXL3, TOP1, RAB6A, SPRY1, TAOK3, ZSCAN22, FBXO24, BICRAL, ATAD3A, PEF1, RTN4RL2, LIG3, GTF3C5,
TMEM183A, CCNK, FCHSD2, PSMB4, PLA2G15, ARID1B, CETN3, PSMF1, WFS1, NAPA, NUCKS1, LCMT1, UBE2E3, STAT5B, TMEM256, ISY1, GADD45B, MSRB1, LAMA5, EIF4H, ZNF134, CKAP2, PIK3IP1, PPP6R3, AQR,
NGDN, MTRES1, ZMYM2, TSEN34, SSBP3, INTS5, SELENOS, OSGEP, CARMIL2, FUT8, ARHGEF11, RNF4, CCDC57, BRD2, MLST8, BAD, CLCN3, ARAP1, IRF8, CDC14B, SEZ6L2, PCLAF, BRMS1L, ZNF718, WDR45,
FUCA1, NUP107, EMC9, APOO, SHCBP1, GRB2, SAMM50, SP2, ZNF878, ATG5, RPL27A, PFDN4, DLG2, C1GALT1, CDCA5, RNMT, ROGDI, CRKL, CBLN3, H2AC7, PRMT1, ELMO2, MPV17L2, CYSRT1, MECP2,
WDR38, ZFPL1, RFX2, MRPL21, CAPN15, ST6GAL1, COA6, BMAL1, TSPAN15, TBXT, BBS1, KHSRP, SEPTIN5, NFYC, SNX19, TJP3, WBP11, RP1, NAA60, LRIG1, PRR36, CRLF3, ZNF90, CRAT, DDX55,
HSPH1, ATG9A, SCFD2, ZNF430, COIL, WASF2, PRXL2B, TINF2, ECI1, TROAP, TMEM33, TUBB, VSIG8, CENPF, CYLD, FZD9, ST20, PHYH, RABL6, NUP98, H1-3, PYURF, PIK3R3, MNT, SCLT1,
RAD51B, H2BC12, ANKHD1-EIF4EBP3, FGF1, ZDHHC5, POR, TPRN, CACNB4, EPS15, KIF23, WDR81, CACNA1D, CTSA, CBX4, GINS1, EIPR1, LY6G6E, RGS16, LRCH4, ZNF354B, ZNF282, FOXN2, RAB11FIP3, POLR3GL, APBA1,
NEK10, PFN1, EDEM3, SYNM, FBXW4, TSTD2, POLR3H, DNAJC30, PIH1D2, AMOT, TCEA2, SPATS2, COQ7, LRRC56, SLC25A44, NAGPA, CDIPT, MINDY1, ABCB8, CENPU, DAB1, ADIPOR1, POGLUT2, TRA2A, ZNF324,
C12orf60, CDC34, RUMY1, RFXANK, CCDC89, NHERF1, SPRYD3, MRPL51, HSPA1B, PKNOX1, ZMYM6, EIF5B, TRIM45, MLXIP, JOSD1, ZNF678, ZDHHC9, ASTN2, WASL, OR8A1, TFEB, DUSP6, SFPQ, UNG, SHROOM4,
RPS2, VMAC, ACHE, ATM, BRF2, NASP, TP53BP1, TNPO2, LRPPRC, OXSR1, SLC25A25, ALKBH7, ZER1, OTUD1, DOC2A, PRKCH, TRAF4, PSAT1, YY1, ALKAL2, HSPA2, RPUSD3, EFCAB12, ERRFI1, SERTAD3,
BRAP, TRIM24, RNF181, VRK1, SYT13, ACO2, ZNF552, CHAMP1, H2AJ, ZNF8, ZNF117, GLCE, ENSA, TSC22D1, LIN52, CEP20, RPL13A, NMT1, FAM53C, TRUB2, ACBD4, CTNNB1, PIAS4, HOXC10, SCRIB,
CYP1B1, MARCHF2, MTHFD2, ACAA1, TRMT1L, ZNRF2, PPIB, DHX38, ZNF574, LATS2, KAT5, LRRC8D, TIGD3, ZRANB3, PBX4, PCSK7, GTF3C3, ECT2, HDLBP, KATNBL1, TP53INP1, TMEM242, TMEM126B, CNGA4, COPZ1,
CYB5R5, DDX41, DGCR8, RTRAF, TSPYL1, POLG, PPOX, RECQL4, KCTD7, MLLT1, HSF2, METTL17, SUN1, KATNAL2, TSPAN10, CREB3L2, SMG1, SEC22B, TANGO2, ZBED5, ZMYND19, CD46, MAN1A1, H2BC9, HERPUD1,
JMJD8, CCDC28A, BAG4, GLTP, SOCS1, TOP2A, CDCA3, STRIP2, TRIP10, MYBL1, SAPCD2, TESK2, TOX3, ANKRD16, PGP, MYOZ3, DLGAP5, NSA2, RNASE1, FAHD1, MTMR14, RDH13, PITPNA, PIGA, AIRIM,
RAD54L, RPLP2, GCLM, NUP54, FBXO11, ARHGAP22, MVD, ITGA3, PIP4K2B, ZSCAN32, MRPL24, ZNF526, SETMAR, TMED2, TMEM129, SYNGR2, CHEK2, ZMAT2, PGD, CD70, RUNDC3B, AGBL5, HOXB3, TPRA1, PPWD1,
STAMBP, PXT1, PLD6, TTK, MAP2K1, POLD4, MAVS, NAP1L4, DMAC1, GMDS, EPB41, NFYB, HEXA, MAP1LC3B, B3GALT5, AK2, SORT1, IMPDH2, ZNF675, EAF2, RNFT2, NR1I3, TARDBP, BMF, POLR1A,
GET3, ME2, ILF2, RELA, RHCE, THAP9, TOM1L2, PCP4L1, SNRNP27, CNEP1R1, CLUH, CFL1, ARHGEF9, RAB3D, GRIPAP1, DHX35, TTC23, WDR36, ABCB6, TMEM143, MORN2, EIF5A2, GLA, PTP4A3, IFIT2,
ZNF433, RNF44, SYNGAP1, INSR, WDR37, ARFGAP2, ID1, ARL2-SNX15, SSR3, ARRB1, VPS4B, OGFOD2, KLRC4, CHTF18, PDCD5, CISH, STPG1, ZNF12, CEP85, TIMM17A, MCM8, RASSF7, H2AZ1, PPP3CB, TMTC4,
CEP164, RGS6, IFTAP, DPP3, RALB, WDR59, YIPF4, PHB1, MRPL53, PBXIP1, ORMDL1, IPO5, ARMC6, ZNF682, POM121, TMEM184C, RECQL5, H2AC11, CCNB1, BTN2A1, GSDMB, IQGAP2, KBTBD8, RTTN, MAPK9,
CCDC25, RGS9BP, CAMKK1, NUDT1, CRYZL1, ELF2, PAG1, PAN2, COQ10B, LMCD1, CEMP1, ZFP91-CNTF, SNAPC5, ERI2, MLX, CEP83, IFIT3, DPF3, ZFYVE26, TSNAXIP1, GCSH, TMEM42, ATF2, PSMC5, NDUFC2-KCTD14,
TMEM205, SEL1L3, RPS20, ATRX, VPS8, FAM117A, ZSWIM4, KMT5B, TYW1B, ACTN3, HIF3A, ZDHHC18, SNX14, FEZ1, FOXA2, IPO11, GALNT18, BLOC1S6, ZDHHC6, ZNF598, LGALS3BP, CDCA7L, ACTL6A, SNRPB2, CCDC137,
SLC39A1, BRPF3, MFAP3, FRA10AC1, PARD3B, CWC27, EML2, EPG5, ATF7IP2, WDR11, BANF1, TBK1, TLE2, YPEL2, MBD3, FNIP1, UGP2, NCOA2, SLC16A1, HDGFL2, ZNF688, MYCBP2, GXYLT1, STIP1, SLC25A4,
MYLIP, TXNL4B, H2BC26, EIF5, AGK, COL5A1, TMEM70, FIBP, PDE2A, TMEM60, RP2, HRH3, ZNF304, BCL6, TCERG1, SLC41A1, RPL9, RPS7, MAF1, HOXB2, GMFG, ANKMY2, SH3PXD2B, ABCA3, PLXNB2,
CACNA1G, SNX16, UNKL, ATF6B, MX1, RCN2, WASHC3, NRXN1, OSBPL2, KLHL12, DMWD, CHFR, NINL, NPC2, EIF4A1, ZBTB9, ANKRD63, SAMD4B, ZNF714, TRIM25, RANBP17, PRKACA, NEURL3, IP6K1, PARS2,
COXFA4, HSPA14, SLC20A1, ISG20, ING3, ARHGEF10, WDR35, ATP6V1E1, DCLRE1B, STXBP5L, IFRD1, KMT5C, ADGRB2, NABP2, ZC3H7A, PNKD, KANTR, FKBP5, CLDN15, MAGT1, DNAJC17, ITPKC, HIF1AN, MTERF2, PDE6D,
ACTR2, AMH, GCDH, RABL3, CHPF, EXT1, PSMA5, ERCC8, C14orf93, NUDCD3, ELOC, FOXRED1, TULP2, RABGAP1, ZNF625-ZNF20, TTC16, SF3A2, EXD3, SLC22A4, MYEOV, C20orf204, RAP1GAP2, GPR137C, SHISAL2A, URGCP,
LTBP4, NLK, CTDSPL2, ZNF93, SHPK, U2AF2, TMEM161A, TOR1AIP1, SCAMP1, ZXDC, CPSF2, TCF15, PIEZO2, HAPSTR1, SRSF7, SEC14L1, MAPK7, NR1H3, NUDC, NCBP2AS2, EPHA4, ZNF273, MTMR9, MSL3, OR6F1,
RASL11B, KLHL24, ARID4A, PYCR3, CENPM, PURA, POLR1E, GNB2, PHF5A, ZFP41, MACO1, CRTC3, POLD3, TGFB1I1, TMA16, TOP3B, DCXR, CYTH1, TRIM7, TSPAN33, BEND6, ABCA2, NUSAP1, MTR, MYBPC2,
PRADC1, NAXD, GLB1, PEX2, ZNF670, DYRK1B, ONECUT1, ZNF57, PLOD1, ZDHHC13, NUP37, CDKN3, TMA7, CD274, B3GNT7, SSX2IP, SH3GL1, STAT3

Transcription factor: IRF3 (interferon regulatory factor 3)
